Hereditary Neuropathy_CMT_IsolatedAndComplex (part 2 of 2)
Homo sapiens, PanelApp Australia gene panels (green: diagnostic grade; amber: borderline; red: low evidence)

Parent terms: is a Neurology and neurodevelopmental disorders

Genes on the panel, continued:
- DNAJB2: green, (biallelic; Neuronopathy, distal hereditary motor, autosomal recessive 5 (MIM#614881)) PMID:22522442 PMID:25274842
- NDUFS6: green, (biallelic; peripheral neuropathy MONDO:0020127) PMID:41683799 PMID:38549004
- HEXB: green, (biallelic; Usually infantile-onset, developmental delay and cognitive decline, visual loss ( cherry red spot ), motor>sensory neuronopathy, hypometric saccades, adult-onse)
- FXN: green, (biallelic; Friedreich ataxia, MIM#	229300)
- ABCD1: green, (x-linked; Adrenomyeloneuropathy, adult (MIM#300100); Adrenomyeloneuropathy, spastic paraparesis, adrenal insufficiency, axonal sensory-motor neuropathy, sphincter disturb) PMID:20301491
- LMNA: amber, (biallelic; Charcot-Marie-Tooth disease, type 2B1 , MIM#605588) PMID:11799477 PMID:28902413
- HK1: green, (biallelic; HMSN; Neuropathy, hereditary motor and sensory, Russe type, 605285) PMID:19536174 PMID:26822750
- PSMC3: amber, (biallelic; Deafness, cataract, impaired intellectual development, and polyneuropathy, MIM#619354) PMID:32500975
- BCKDHB: green, (biallelic; Maple Syrup Urine Disease, Metabolic encephalopathy, elevated branched chain amino acids in urine, acute axonal neuropathy)
- GJB3: red, (HMSN; erythrokeratodermia variabilis, hearing impairment and peripheral neuropathy)
- GNB4: green, (monoallelic; Charcot-Marie-Tooth disease, dominant intermediate F, MIM# 615185; MONDO:0014074) PMID:23434117 PMID:28642160
- RCC1: green, (biallelic; Infection-induced acute-onset axonal neuropathy, MIM# 621333) PMID:40683276
- UCHL1: green, (monoallelic; Neurodegenerative disease, MONDO:0005559, UCHL1-related) PMID:35986737
- LAS1L: red, (x-linked; congenital lethal motor neuron disease) PMID:24647030
- TFG: green, (monoallelic; Hereditary motor and sensory neuropathy, Okinawa type, MIM# 604484) PMID:25098539 PMID:23553329
- MT-ND4: green, (mitochondrial; Mitochondrial disease (MONDO:0044970), MT-ND4-related) PMID:12707444 PMID:16120329
- SLC5A7 (solute carrier family 5 member 7): green, (monoallelic; Neuronopathy, distal hereditary motor, type VIIA, MIM# 158580; MONDO:0008024) PMID:23141292 PMID:15173594
- SLC25A46: green, (biallelic; Neuropathy, hereditary motor and sensory, type VIB, MIM#	616505; Pontocerebellar hypoplasia, type 1E, MIM# 619303) PMID:26168012 PMID:27543974
- HARS1: green, (monoallelic; Charcot-Marie-Tooth disease, axonal, type 2W, MIM# 616625; MONDO:0014711) PMID:26072516
- MT-TG: green, (mitochondrial; Mitochondrial disease (MONDO:0044970), MT-TG-related) PMID:8079988 PMID:9199564
- NRG1 (neuregulin 1): red, (biallelic; Peripheral neuropathy MONDO:0005244) PMID:35485770
- IQGAP3: red, (monoallelic; Hereditary neuropathy) PMID:32341455
- COX20: green, (biallelic; Mitochondrial complex IV deficiency, nuclear type 11, MIM#619054)
- MME: green, (both monoallelic and biallelic (but biallelic mutations cause a more severe disease form); Charcot-Marie-Tooth disease, axonal, type 2T, MIM# 617017; MONDO:0014866) PMID:26991897 PMID:27588448
- DHX9: green, (monoallelic; Charcot-Marie-Tooth disease, MONDO:0015626, DHX9-related) PMID:37467750
- ASAH1: green, (biallelic; Spinal muscular atrophy with progressive myoclonic epilepsy (MIM#159950)) PMID:27026573 PMID:22703880
- GLDN: green, (biallelic; lethal congenital contracture syndrome 11, MONDO:0014965) PMID:35740734 PMID:28726266
- COQ7 (coenzyme Q7, hydroxylase): green, (biallelic; Neuronopathy, distal hereditary motor, autosomal recessive 9, MIM# 620402) PMID:36758993
- TRMT1L: red, (biallelic; Neurodevelopmental disorder, MONDO:0700092, TRMT1L-related) PMID:39786990
- DHH: green, (biallelic; 46,XY gonadal dysgenesis-motor and sensory neuropathy syndrome, MONDO:0011766) PMID:31018998 PMID:29471294
- HADHA: green, (biallelic; LCHAD deficiency MIM#609016; Mitochondrial trifunctional protein deficiency MIM#609015) PMID:8871579 PMID:23868323
- TWNK: green, (both monoallelic and biallelic; Perrault syndrome (MIM#616138); Progressive external ophthalmoplegia with mitochondrial DNA deletions, autosomal dominant 3, MIM# 609286) PMID:25254289 PMID:25355836
- EMILIN1: amber, (monoallelic; Neuronopathy, distal hereditary motor, type X, MIM# 620080; Peripheral neuropathy) PMID:31978608 PMID:26462740
- RAB7A: green, (monoallelic; Charcot-Marie-Tooth disease, type 2B, MIM# 600882; MONDO:0010949) PMID:12545426 PMID:17060578
- EXOSC8: green, (biallelic; dHMN/dSMA; Pontocerebellar hypoplasia, type 1c, MIM# 616081) PMID:24989451
- SBF1 (SET binding factor 1): green, (biallelic; Charcot-Marie-Tooth disease, type 4B3 , MIM#615284; MONDO:0014117) PMID:23749797 PMID:23749797
- VPS13A: green, (biallelic; VPS13A-related neurodegenerative disease, MONDO:0008695) PMID:41030128
- CYP27A1: green, (biallelic; Cerebrotendinous xanthomatosis MIM#213700) PMID:2019602
- AGXT: green, (biallelic; Hyperoxaluria, primary, type 1, MIM#259900)
- ARPC3: amber, (monoallelic; Charcot-Marie-Tooth disease MONDO:0015626) PMID:36928819 PMID:26166300
- FDXR: green, (biallelic; optic atrophy-ataxia-peripheral neuropathy-global developmental delay syndrome, MONDO:0034092) PMID:38885337 PMID:37046037
- KIF5A: green, (monoallelic; Hereditary Neuropathies; HMSN) PMID:30057544 PMID:29892902
- TDP1: amber, (biallelic; Spinocerebellar ataxia, autosomal recessive, with axonal neuropathy 1 , MIM# 607250) PMID:31182267 PMID:12244316
- MT-TL2: green, (mitochondrial; Mitochondrial disease (MONDO:0044970), MT-TL2-related) PMID:8923013 PMID:12398839
- IGHMBP2: green, (biallelic; HMSN, dHMN/dSMA; Charcot-Marie-Tooth disease, axonal, type 2S 616155) PMID:25439726
- FIG4: green, (biallelic; Charcot-Marie-Tooth disease, type 4J, MIM# 611228; MONDO:0012640) PMID:17572665 PMID:21705420
- MPV17: green, (biallelic; HMSN; Charcot-Marie-Tooth disease, axonal, type 2EE, MIM# 618400) PMID:22508010 PMID:26437932
- XK: green, (x-linked; McLeod syndrome with or without chronic granulomatous disease (MIM#300842)) PMID:11761473
- DST: green, (biallelic; Neuropathy, hereditary sensory and autonomic, type VI, MIM#	614653; MONDO:0013839) PMID:22522446 PMID:30371979
- PDYN: green, (monoallelic; Spinocerebellar ataxia 23 (MIM#610245); Cerebellar ataxia, sensory-motor axonal neuropathy) PMID:21035104
- GBE1: green, (biallelic; Polyglucosan body disease, adult form MIM#263570; Late-onset, cognitive impairment, spasticity, sensory-motor axonal neuropathy, bladder dysfunction, cerebellar) PMID:23034915 PMID:1763891
- SGPL1: amber, (biallelic; RENI syndrome (MIM#617575)) PMID:28077491 PMID:28165339
- PEX7: red, (biallelic; Refsum disease; Phytanic acid storage disease) PMID:20301447 PMID:12325024
- WNK1: green, (biallelic; HSAN/SFN; Neuropathy, hereditary sensory and autonomic, type II, MIM# 201300) PMID:15060842 PMID:15911806
- TOP3A: green, (biallelic; progressive external ophthalmoplegia with mitochondrial DNA deletions, autosomal recessive 5, MONDO:0020845) PMID:37013609 PMID:29290614
- GSN: green, (both monoallelic and biallelic (but biallelic mutations cause a more severe disease form); Amyloidosis, Finnish type MIM#105120) PMID:8395367 PMID:2176164
- COA7: green, (biallelic; Spinocerebellar ataxia, autosomal recessive, with axonal neuropathy 3, MIM#618387) PMID:29718187 PMID:27683825
- NUDT2 (nudix hydrolase 2): green, (biallelic; Muscular hypotonia; Global developmental delay) PMID:33058507 PMID:27431290
- HSPB3: red, (monoallelic; HMSN, dHMN/dSMA; ?Neuronopathy, distal hereditary motor, type IIC, 613376) PMID:20142617 PMID:27549087
- GBA2: green, (biallelic; Spastic paraplegia 46, autosomal recessive, 614409; SPG46, Spastic paraplegia, cognitive decline, thin corpus callosum, ataxia, cataracts, bulbar dysfunction, a) PMID:20301682 PMID:23332917
- GJB1 (gap junction protein beta 1): green, (x-linked; Charcot-Marie-Tooth neuropathy, X-linked dominant, 1, MIM# 302800; MONDO:0010549) PMID:8266101 PMID:17100997
- MT-TC: amber, (mitochondrial; Mitochondrial disease (MONDO:0044970), MT-TC-related) PMID:8829635 PMID:9185178
- RETREG1: green, (biallelic; Neuropathy, hereditary sensory and autonomic, type IIB, 613115; HSAN/SFN) PMID:19838196 PMID:24327336
- HADHB: amber, (biallelic; Mitochondrial Trifunctional Protein Deficiency 2 with Myopathy and Neuropathy MIM#320300) PMID:37388542 PMID:36063482
- COX10 (cytochrome c oxidase assembly factor heme A:farnesyltransferase COX10): amber, (biallelic; Mitochondrial complex IV deficiency, nuclear type 3 (MIM#619046)) PMID:10767350
- LRSAM1: green, (both monoallelic and biallelic; Charcot-Marie-Tooth disease, axonal, type 2P, MIM# 614436; MONDO:0013753) PMID:20865121 PMID:22012984
- PIGB: green, (biallelic; Developmental and epileptic encephalopathy 80 MONDO:0032822) PMID:31256876
- CLP1: green, (biallelic; Pontocerebellar hypoplasia, type 10 (MIM#615803)) PMID:24766809 PMID:24766810
- PDK3: green, (x-linked; Charcot-Marie-Tooth disease, X-linked dominant, 6 MIM#300905; HMSN) PMID:23297365 PMID:26801680
- DCAF8: amber, (monoallelic; ?Giant axonal neuropathy 2, autosomal dominant, 610100; HMSN) PMID:24500646
- SCN11A: green, (monoallelic; Neuropathy, hereditary sensory and autonomic, type VII, MIM# 615548; MONDO:0014244) PMID:24036948 PMID:25118027
- SETX: green, (both monoallelic and biallelic; dHMN/dSMA; Amyotrophic lateral sclerosis 4, juvenile MIM# 602433) PMID:23129421 PMID:16644229
- MPZ: green, (both monoallelic and biallelic; Charcot Marie Tooth disease, dominant intermediate D, 60779; Neuropathy, congenital hypomyelinating, 605253) PMID:19293842
- EXOSC3: amber, (biallelic; Pontocerebellar hypoplasia, type 1b; dHMN/dSMA)
- ARL6IP1: green, (biallelic; HSAN/SFN; Childhood-onset spastic paraplegia with mutilating, sensory>motor axonal neuropathy)
- PRX: green, (biallelic; Charcot-Marie-Tooth disease type 4 MONDO:0018995) PMID:11133365 PMID:11157804
- SLC5A6: green, (biallelic; Peripheral motor neuropathy, childhood-onset, biotin-responsive, MIM# 619903) PMID:35013551
- ERBB2: red, (biallelic; Visceral neuropathy, familial, 2, autosomal recessive, MIM # 619465, Complex neurocristinopathy) PMID:33497358
- SEPTIN9: green, (monoallelic; Amyotrophy, hereditary neuralgic, MIM# 162100; HMSN) PMID:16186812 PMID:19451530
- CADM3 (cell adhesion molecule 3): green, (monoallelic; Charcot-Marie-Tooth disease, axonal, type 2FF, MIM# 619519) PMID:33889941 PMID:38074074
- RFC1: green, (biallelic; Cerebellar ataxia, neuropathy, and vestibular areflexia syndrome OMIM 614575) PMID:30926972 PMID:33103729
- PMP2: green, (monoallelic; HMSN; Charcot-Marie-Tooth disease, demyelinating, type 1G, 618279) PMID:26257172 PMID:26828946
- PRPS1: green, (x-linked; Charcot Marie Tooth disease, X linked recessive, 5, 311070; HMSN) PMID:17701900 PMID:24285972
- ITPR3: green, (monoallelic; Charcot-Marie-Tooth disease, demyelinating, type 1J, MIM# 620111; Immunodeficiency 133 with ectodermal dysplasia with or without peripheral neuropathy, MIM# 621) PMID:32949214 PMID:24627108
- FAT3: amber, (biallelic; Peripheral neuropathy MONDO:0005244, FAT3-related) PMID:41937739 PMID:35853984
- SPG11: green, (biallelic; HMSN; Hereditary Neuropathies) PMID:26556829 PMID:33581793
- DNMT1: green, (monoallelic; Hereditary sensory neuropathy-deafness-dementia syndrome, MONDO:0013584) PMID:22328086 PMID:23904686
- FBLN5: green, (monoallelic; Neuropathy, hereditary, with or without age-related macular degeneration, MIM#608895) PMID:32757322 PMID:31945625
- NEMF (nuclear export mediator factor): green, (both monoallelic and biallelic; Intellectual developmental disorder with speech delay and axonal peripheral neuropathy, MIM# 619099; Intellectual disability) PMID:32934225
- SH3BP4: red, (monoallelic; HMSN) PMID:24627108
- MTHFR: green, (biallelic; homocystinuria due to methylene tetrahydrofolate reductase deficiency, MONDO:0009353) PMID:33089527 PMID:33000330
- PRNP: green, (monoallelic; Prion diseases; peripheral neuropathy) PMID:31953922 PMID:31907995
- PEX12: green, (biallelic; Peroxisome biogenesis disorder 3A (Zellweger), 614859; HMSN) PMID:24627108 PMID:33123925
- ALDH18A1: green, (monoallelic; Spastic paraplegia 9A, autosomal dominant MIM#601162) PMID:32221810 PMID:11092761
- PTRH2: green, (biallelic; Infantile multisystem neurologic, endocrine, and pancreatic disease (IMNPED) (MIM#616263); Infantile-onset multisystem disease with intellectual disability, mic) PMID:25574476 PMID:27129381
- DHTKD1: amber, (monoallelic; Charcot-Marie-Tooth disease axonal type 2Q MONDO:0014012)
- ARHGEF10: amber, (monoallelic; ?Slowed nerve conduction velocity, AD, 608236; HMSN) PMID:14508709 PMID:21719701
- ERBB3: green, (biallelic; Visceral neuropathy, familial, 1, autosomal recessive, MIM# 243180; Complex neurocristinopathy) PMID:17701904 PMID:31752936
- ATM: amber, (biallelic; Ataxia-telangiectasia, MIM#208900; Childhood-onset progressive ataxia, conjunctival telangiectasia, sensory axonal neuropathy, chorea and dystonia, immunodefici) PMID:32259893 PMID:20301790
- KIF1A: green, (biallelic; HSAN/SFN; Neuropathy, hereditary sensory, type IIC, 614213) PMID:21820098 PMID:28708278
- REEP1: green, (both monoallelic and biallelic (but biallelic mutations cause a more severe disease form); Spinal muscular atrophy, distal, autosomal recessive, 6, MIM#620011; Neuronopathy, distal hereditary motor, type VB MIM#614751) PMID:27066569 PMID:31872057
- SLC52A2: green, (biallelic; Brown-Vialetto-van Laere syndrome 2 (BVVLS2) (MONDO:0013867)) PMID:22740598 PMID:24253200
- PDXK (pyridoxal kinase): green, (biallelic; Axonal polyneuropathy; optic atrophy) PMID:32522499 PMID:31187503
- TRIM2: green, (biallelic; Charcot-Marie-Tooth disease, type 2R, MIM# 615490; MONDO:0014208) PMID:23562820 PMID:25893792
- ETFDH: green, (biallelic; Multiple acyl-CoA dehydrogenase deficiency MONDO:0009282; sensory neuropathy) PMID:32608139 PMID:35309592
- PIGG: green, (biallelic; PIGG-related hereditary neuropathy MONDO:0002316) PMID:41744056 PMID:39444079
- DNAJC3 (DnaJ heat shock protein family (Hsp40) member C3): green, (biallelic; Ataxia, combined cerebellar and peripheral, with hearing loss and diabetes mellitus, MIM# 616192) PMID:25466870 PMID:32738013
- FGD4: green, (biallelic; Charcot Marie Tooth disease, type 4H, 609311; MONDO:0012250) PMID:17564959 PMID:31152969
- POLR3A: green, (monoallelic; peripheral neuropathy, MONDO:0005244, POLR3A-related) PMID:31637490 PMID:30414627
- GARS1: green, (monoallelic; HMSN, dHMN/dSMA; Spinal muscular atrophy, infantile, James type, MIM# 619042) PMID:17101916 PMID:22462675
- MTRFR: green, (biallelic; Spastic paraplegia 55, autosomal recessive, MIM#615035; HMSN) PMID:20301682 PMID:23188110
- KARS1: amber, (biallelic; Charcot-Marie-Tooth disease, recessive intermediate, B (MIM#613641; MONDO:0013338)) PMID:20920668
- C19orf12: green, (both monoallelic and biallelic; Neurodegeneration with brain iron accumulation 4 (NBIA) (MONDO:0013674)) PMID:21981780
- RTN2: green, (biallelic; Neuronopathy, distal hereditary motor, autosomal recessive 11, with spasticity, MIM# 620854) PMID:38527963
- AIFM1: green, (x-linked; Combined oxidative phosphorylation deficiency 6; Cowchock syndrome) PMID:3856385 PMID:22019070
- PNKP: green, (biallelic; Charcot-Marie-Tooth disease, axonal, type 2B2 (MIM#605589); Ataxia-oculomotor apraxia 4 (MIM#616267)) PMID:30039206 PMID:27066567
- CYP2U1: green, (biallelic; Spastic paraplegia 56, autosomal recessive, MIM#615030) PMID:23176821
- MT-ATP8: amber, (mitochondrial; Mitochondrial disease MONDO:0044970, MT-ATP8 related) PMID:24153443 PMID:20207608
- SPTAN1: green, (monoallelic; Neuronopathy, distal hereditary motor, 11, autosomal dominant, MIM# 620528) PMID:33578420 PMID:31332438
- PRDM12: green, (biallelic; Neuropathy, hereditary sensory and autonomic, type VIII, MIM# 616488; MONDO:0014662) PMID:26005867 PMID:33789102
- DEGS1: green, (biallelic)
- TRIP4: green, (biallelic; Spinal muscular atrophy with congenital bone fractures 1, MIM# 616866) PMID:26924529
- NGLY1: green, (biallelic; Congenital disorder of deglycosylation 1 (CDDG1) (MIM#615273); Developmental delay, choreoathetosis, alacrimia, seizures, microcephaly, transaminitis, neuropath) PMID:22581936 PMID:27388694
- ABHD12: green, (biallelic; Polyneuropathy, hearing loss, ataxia, retinitis pigmentosa, and cataract MIM#612674) PMID:20797687 PMID:24697911
- HMBS: green, (monoallelic; Porphyria, acute intermittent MIM#176000; MONDO:0008294) PMID:31205461 PMID:20301372
- CD59: green, (biallelic; Hemolytic anemia, CD59-mediated, with or without immune-mediated polyneuropathy	612300) PMID:24382084 PMID:23149847
- SCN9A (sodium voltage-gated channel alpha subunit 9): green, (both monoallelic and biallelic; Erythermalgia, primary, MIM# 133020; Insensitivity to pain, congenital, MIM# 243000)
- MMACHC: green, (biallelic; methylmalonic aciduria and homocystinuria type cblC, MONDO:0010184) PMID:35109910 PMID:33324334
- MT-TF: green, (mitochondrial; Mitochondrial disease (MONDO:0044970), MT-TF-related) PMID:14659412 PMID:9771776
- NEFL: green, (both monoallelic and biallelic; Charcot Marie Tooth disease, type 2E, 607684; Charcot-Marie-Tooth disease, dominant intermediate G, 617882) PMID:10841809 PMID:12393795
- POLG: green, (biallelic; Mitochondrial recessive ataxia syndrome (includes SANDO and SCAE) 607459) PMID:20301791
- NARS1: green, (both monoallelic and biallelic; Neurodevelopmental disorder with microcephaly, impaired language, and gait abnormalities (NEDMILG), MIM#619091; Neurodevelopmental disorder with microcephaly, i) PMID:32738225
- DGAT2: amber, (monoallelic; Charcot-Marie-Tooth disease, MONDO:0015626, DGAT2-related) PMID:26786738
- SARS1: green, (monoallelic; Genetic peripheral neuropathy MONDO#0020127, SARS1-related) PMID:36088542
- UBA5 (ubiquitin like modifier activating enzyme 5): amber, (biallelic; Hypomyelinating neuropathy) PMID:32179706 PMID:26872069
- DGUOK: green, (biallelic; Mitochondrial DNA depletion syndrome 3 (hepatocerebral type), MIM# 251880; Portal hypertension, noncirrhotic, 1, MIM# 617068)
- SPAST (spastin): green, (monoallelic; Spastic paraplegia 4, autosomal dominant; Spasticity)
- MYO9B: amber, (biallelic; Charcot-Marie-Tooth disease type 2 (MONDO:0018993), MYO9B-related) PMID:40382695
- JAG1: green, (monoallelic; Peripheral neuropathy) PMID:32065591 PMID:25707699
- NFASC: amber, (biallelic; neurodevelopmental disorder with central and peripheral motor dysfunction, MONDO:0032698) PMID:31501903
- POLR3B: green, (monoallelic; Charcot-Marie-Tooth disease, demyelinating, type 1I, MIM# 619742)
- PMP22: green, (both monoallelic and biallelic; Charcot-Marie-Tooth disease, type 1A, MIM# 118220; Charcot-Marie-Tooth disease, type 1E, MIM# 118300) PMID:32412171 PMID:31777123
- AP1S1: green, (biallelic; MEDNIK Syndrome (MONDO:0012251, MIM#609313); Congenital-onset, Mental retardation, Enteropathy (severe congenital diarrhoea), Deafness, sensory-motor Neuropathy) PMID:30244301 PMID:23423674
- BICD2: green, (monoallelic; Spinal muscular atrophy, lower extremity-predominant, 2A, autosomal dominant, MIM# 615290; MONDO:0014121) PMID:23664116 PMID:23664119
- FDX2 (ferredoxin 2): amber, (biallelic; Mitochondrial myopathy, episodic, with optic atrophy and reversible leukoencephalopathy	(MIM#251900)) PMID:30010796 PMID:24281368
- PRPH: amber, (biallelic; Hereditary motor and sensory neuropathy MONDO:0015358, PRPH-related) PMID:20363051 PMID:15322088
- PHYH: green, (biallelic; Refsum Disease MIM#266500) PMID:2433405 PMID:20301527
- B4GALNT1: amber, (biallelic; Spastic paraplegia 26, autosomal recessive (MIM#609195; MONDO:0012213)) PMID:20301682 PMID:23746551
- CTDP1 (CTD phosphatase 1): green, (biallelic; Congenital cataracts, facial dysmorphism, and neuropathy (MIM#604168)) PMID:20301787
- RNASEH1: green, (biallelic; progressive external ophthalmoplegia with mitochondrial DNA deletions, autosomal recessive 2, MONDO:0014656) PMID:28508084 PMID:26094573
